hsa-miR-124-3p
Homo sapiens, Harmonizome dataset MiRTarBase microRNA Targets

Link: http://mirtarbase.mbc.nctu.edu.tw/php/detail.php?mirtid=MIRT000478
Set type: microRNA
Association: target gene-microRNA associations from low-throughput or high-throughput microRNA targeting studies
Measurement: association by data aggregation

Genes (1298):
AAMDC, AARS1, AATF, ABCC3, ABCF2, ABCG8, ABHD4, ABHD5, ABITRAM, ABRAXAS2, ABT1, ACAA2, ACADL, ACADVL, ACAT2, ACOT11, ACP6, ACSL5, ACTR3, ACTR5, ACTR8, ADAM15, ADAMTS1, ADAMTSL5, ADARB1,
ADCY3, ADCY6, ADCY9, ADD3, ADGRA1, ADIPOR2, ADPRH, AFAP1L1, AFDN, AGTR1, AGTR2, AHNAK2, AHR, AHRR, AIF1L, AK2, AK3, AKAP4, AKT1S1, AKT2, AKT3, ALDH18A1, ALDH3B2, ALDH9A1, ALDOB,
ALG2, AMIGO2, AMMECR1, ANAPC4, ANAPC5, ANAPC7, ANGPTL4, ANGPTL7, ANKRD27, ANKRD36B, ANKRD42, ANKS1B, ANKS3, ANKS6, ANO1, ANO6, ANPEP, ANXA11, ANXA5, ANXA6, ANXA8, AP1M2, APEX2, APPL2, AR,
ARAF, ARFIP1, ARHGAP22, ARHGAP28, ARHGAP29, ARHGEF1, ARMC1, ARMCX2, ARPC1B, ARPC5L, ARPP21, ASCC2, ASCC3, ASPN, ASPRV1, ATAD3A, ATG4A, ATOH8, ATP6V0E1, ATP8B2, ATP8B3, ATRIP, ATXN2L, AURKA, AURKB,
AVEN, B3GNT2, B4GALT1, B4GALT5, BABAM1, BABAM2, BACE1, BAG5, BARX1, BCAP29, BCCIP, BCL6, BCL6B, BDKRB1, BEND3, BEX1, BICD2, BIRC2, BLOC1S6, BMP6, BMPR1A, BRWD1, BTC, BTG3, C1orf122,
C1orf198, C4BPB, C6orf89, C8orf33, C9orf85, CA12, CA5B, CABLES1, CABP1, CABP7, CACUL1, CALCRL, CALR, CALU, CAMP, CAPN11, CAPNS1, CAPRIN1, CAPRIN2, CARD14, CARNMT1, CAST, CAV1, CAVIN1, CAVIN3,
CBR3, CBX2, CC2D2A, CCAR2, CCDC102B, CCDC121, CCDC142, CCDC28A, CCDC3, CCDC39, CCDC68, CCDC71, CCDC86, CCL2, CCM2L, CCN1, CCN2, CCN5, CCNA1, CCT3, CCT5, CD151, CD164, CD2AP, CD2BP2,
CD55, CD59, CD86, CDADC1, CDC14B, CDC27, CDC42EP3, CDCA7, CDCA7L, CDCP1, CDH11, CDH12, CDH2, CDK2, CDK4, CDK6, CDKN2A, CDKN2AIP, CDO1, CDON, CDRT4, CDV3, CEBPA, CEBPE, CEMIP,
CENPQ, CEP83, CEPT1, CERS2, CFAP53, CHCHD7, CHIC2, CHMP2B, CHRAC1, CHRDL1, CHST14, CHST6, CHSY1, CHSY3, CKAP4, CKS2, CLDND1, CLIC3, CLMP, CLN5, CLTA, CMTM3, CMTM4, CMTM7, CNKSR3,
CNN3, CNNM2, CNOT11, CNP, COL12A1, COL17A1, COL1A1, COL4A1, COL4A4, COL6A2, COL8A2, COLGALT1, CORO2A, CPA6, CPM, CPNE3, CPNE8, CPOX, CPSF4, CRB1, CREB3L2, CRLF1, CRTC3, CRYBG1, CSGALNACT1,
CSPG4, CSRP1, CSTF3, CTDSP1, CTDSP2, CTDSPL, CTHRC1, CTNNB1, CTNND1, CTNS, CTSH, CUX2, CXCL1, CXCL8, CXXC1, CYB5A, CYBRD1, CYP1B1, CYP2U1, DACT1, DAPK1, DBNL, DBT, DCAF16, DCAF5,
DCC, DCTD, DCTN3, DCUN1D5, DDIAS, DDIT4, DDX19A, DDX3X, DDX3Y, DDX50, DDX51, DDX6, DEFB118, DENND2D, DENND6A, DEPDC1, DFFB, DGKA, DHCR24, DHRS1, DHRS3, DHX33, DIPK2A, DIS3, DISC1,
DISP1, DKC1, DNAH5, DNAJC1, DNAJC25, DNM2, DNM3, DNMBP, DOK7, DPF2, DPH5, DPYD, DRAM1, DRD4, DRG2, DSCAML1, DSEL, DSG2, DUS4L, DUSP2, DVL2, DYNC2H1, DZIP1, E2F4, E2F5,
E2F6, ECE1, ECE2, ECI2, EDN1, EEA1, EFHD2, EFNA1, EFNB1, EGR1, EGR2, EHD2, EIF2AK2, EIF2S2, EIF3B, EIF3L, EIF3M, EIF4E, EIF4EBP1, ELF3, ELF4, ELK3, ELOVL1, ELOVL5, ELP2,
EMD, EML1, EMP1, ENAH, ENDOD1, EOGT, EPB41L5, EPDR1, EPGN, ERBB2, ERCC5, EREG, ERF, ESYT1, ESYT2, ETNPPL, EVI2A, EVI5, EYA4, EYS, EZH2, F11R, F13B, F3, FAM120A,
FAM133A, FAM167A, FAM171A1, FAM171B, FAM177A1, FAM199X, FAM76A, FAM89A, FAR1, FARP1, FAXDC2, FBH1, FBLIM1, FBXL18, FBXO17, FCF1, FCHO2, FCHSD2, FECH, FGF1, FGF5, FGFBP1, FGFR1, FHDC1, FHL2,
FKBP14, FLG, FLI1, FLII, FLOT2, FMNL2, FMOD, FNDC3B, FNDC4, FOXF2, FOXRED2, FPGS, FRAS1, FRMD3, FRMD6, FRMD8, FSTL1, FSTL3, FTSJ1, FXN, FXR1, G3BP1, G3BP2, GAB3, GABBR2,
GALNT3, GALNT7, GAR1, GAS2L1, GAS6, GATA6, GBP1, GCA, GCH1, GCSAML, GDA, GDF10, GFPT2, GGA2, GINM1, GIT2, GK5, GLIPR2, GLMP, GMCL1, GMCL2, GMPR2, GNA12, GNAI2, GNAI3,
GNB4, GNG10, GNPDA1, GNRHR, GOLGA7, GOLT1B, GPALPP1, GPATCH4, GPC1, GPM6B, GPR161, GPX4, GPX7, GRAMD2B, GRB2, GREM1, GRM1, GRSF1, GSN, GSTK1, GTF3C5, GTF3C6, GTPBP8, GUK1, GXYLT1,
H6PD, HADH, HADHA, HADHB, HAUS6, HCN2, HEATR5A, HEBP2, HELLS, HFM1, HIPK3, HKDC1, HLA-A, HMGA1, HMGB3, HMGN4, HMOX1, HNRNPCL1, HOXA3, HOXC4, HOXC9, HRH1, HS1BP3, HS2ST1, HSD17B10,
HSD17B2, HSD17B6, HSPB7, HTATIP2, HTRA3, ICAM5, ICE2, ICMT, ID1, ID2, ID3, ID4, IFI16, IFI44L, IFIT2, IFIT3, IFRD2, IGFBP1, IGFBP3, IGFBP4, IGFBP7, IGFN1, IKBIP, IKBKE, IL11,
IL18R1, IL1R1, IL27RA, IL6, IL6R, IL7, ILF2, IMPACT, INA, INF2, INO80C, IPCEF1, IQCE, IQCK, IQGAP1, IRAK3, ITGA3, ITGB1, ITPRID2, ITPRIP, ITSN2, IVD, JADE1, JAG2, JPT2,
JUP, KANK1, KANK2, KANSL2, KAT2A, KATNA1, KCNC4, KCNK1, KCNK18, KCNK2, KCNS3, KDELR2, KDM2A, KDSR, KIAA0930, KIAA1217, KIF13A, KIF16B, KIF1B, KIF20A, KIF26A, KIF2C, KIF7, KIRREL2, KLF2,
KLF4, KLF6, KLF9, KLHL14, KLHL24, KRI1, KRT14, KRT17P2, KRT33A, KYAT3, L1CAM, L3HYPDH, LAMA1, LAMA4, LAMB3, LAMC1, LAMP2, LAPTM4A, LARP1, LAS1L, LCA5L, LCLAT1, LDLR, LDLRAD4, LDLRAP1,
LGR5, LHX2, LIMCH1, LIMD1, LIMD2, LIN28A, LIN7A, LIN7C, LITAF, LLPH, LMAN2L, LMNA, LMNB1, LNX2, LOXL1, LOXL4, LPP, LRIG1, LRP10, LRRC1, LRRC15, LRRC2, LRRC4, LRRC42, LRRC58,
LRRC8C, LRRFIP2, LRRN1, LSM10, LSMEM2, LTA4H, LYSMD3, LYVE1, MAD2L2, MAGT1, MALL, MALSU1, MAML1, MAN2A1, MAP2K3, MAP3K21, MAP3K3, MAP3K4, MAP3K7CL, MAP3K8, MAPK11, MAPK14, MAPK1IP1L, MAPKAPK2, MAPKAPK3,
MARCHF11, MAZ, MBD3, MBD6, MBNL1, MCAM, MCM7, MDFIC, MDK, MECP2, MED10, MED20, MEPE, MESD, METAP2, MFAP4, MFAP5, MFSD1, MFSD12, MIA2, MICAL1, MICAL2, MIEF1, MINDY2, MISP,
MKLN1, MKX, MLEC, MLLT3, MMP19, MMP26, MOBP, MOGS, MORC4, MOV10, MPHOSPH10, MPHOSPH9, MPRIP, MRPL49, MRPS11, MRPS12, MSN, MSRA, MSRB3, MTCH1, MTCL1, MTHFSD, MTMR6, MTPN, MTUS2,
MUC1, MVB12A, MVD, MVK, MVP, MXD4, MYH7B, MYH9, MYO19, MYPN, NAA15, NAA80, NASP, NBL1, NCAPH2, NCF2, NDE1, NECAP2, NEDD4, NEK6, NEK9, NEU4, NFATC1, NFIA, NFIB,
NFIC, NFIX, NFKBIZ, NGDN, NIBAN1, NIBAN2, NID1, NID2, NIP7, NKAP, NLGN4Y, NLRX1, NME4, NMNAT1, NNMT, NOC3L, NOL10, NOL8, NONO, NOSIP, NPLOC4, NPM3, NPR1, NR3C1, NR3C2,
NR4A1, NR4A3, NRAS, NRF1, NRG1, NRP1, NRTN, NSMAF, NSUN2, NSUN7, NT5C1B, NT5E, NTF4, NTHL1, NTMT1, NUB1, NUDT19, NUFIP2, NUP50, NUPR1, NXN, OAF, OASL, OCA2, OGFOD2,
ORC1, OSBP, OSBPL8, OTULINL, P4HA3, PABIR2, PABPC4, PACSIN3, PALLD, PAPSS2, PAQR3, PARN, PARP14, PARP16, PARP9, PBX1, PCLAF, PCNA, PCSK9, PDAP1, PDE3B, PDGFC, PDLIM7, PDPR, PDSS1,
PEA15, PECR, PEMT, PES1, PEX16, PGGT1B, PGM1, PGM2, PGM5, PGRMC2, PHACTR2, PHC2, PHETA2, PHF19, PHF21B, PHF6, PHF7, PI4K2B, PIAS1, PICALM, PIK3C2A, PIWIL4, PLA2G4A, PLA2G4C, PLA2G7,
PLEC, PLEKHA1, PLEKHA4, PLEKHA7, PLEKHB1, PLEKHF2, PLEKHG4, PLEKHM2, PLOD1, PLOD3, PLP2, PLPP3, PLSCR3, PLSCR4, PLXNA2, PLXNB2, PNP, PNPLA2, POC1B, PODXL, POFUT1, POGLUT1, POLA1, POLR2B, POLR2J,
POLR2L, POLR3G, POP5, POPDC1, PORCN, PPAN, PPARA, PPDPFL, PPIF, PPP1R13L, PPP1R3B, PPP2R1B, PPRC1, PRB2, PRDM13, PREB, PRKAG1, PRKCB, PRPH, PRPS1, PRRX1, PRRX2, PRSS50, PSD4, PSG3,
PSG9, PSKH1, PSME3, PTBP1, PTBP3, PTGES, PTGS1, PTGS2, PTH2R, PTK7, PTP4A1, PTP4A2, PTPN11, PTPN12, PTPN9, PTPRB, PTPRJ, PTPRZ1, PTTG1IP, PUS1, PUS3, PXN, PYCARD, QKI, QSOX1,
RAB11FIP5, RAB27A, RAB2A, RAB31, RAB32, RAB34, RAB38, RAB3IL1, RAB8A, RACK1, RAD51, RAD51AP1, RAET1E, RANBP10, RAPGEF3, RARG, RASIP1, RASSF1, RASSF2, RASSF5, RAVER1, RAVER2, RBBP9, RBCK1, RBM24,
RBM28, RBM47, RBMS1, RBPJ, RBPMS, RCAN1, RCC1, RCC1L, RCC2, RDH10, RECK, REDIC1, RELA, RETREG1, RFC3, RFFL, RFT1, RFWD3, RFX1, RFX2, RHBDF1, RHBDL2, RHOA, RHOC, RHOG,
RHOV, RIBC2, RILPL2, RIN1, RIOX2, RIPK4, RIPOR2, RIPOR3, RNF141, RNF144B, RNFT1, RNPEPL1, ROBO3, ROCK2, ROM1, ROR1, RPIA, RPL23, RPP25L, RPRD1B, RPS15, RPS6KA4, RRAS, RRAS2, RRP15,
RSAD1, RUFY3, RUNX2, RXFP1, RXYLT1, RYK, RYR3, S100A2, S100G, S1PR5, SACK1D, SACK1H, SAMD10, SAMD11, SAMSN1, SBNO2, SC5D, SCAF11, SCAMP2, SCN3A, SDC4, SDCCAG8, SDF2L1, SEC11A, SEC14L3,
SEC22C, SEC24D, SECTM1, SENP8, SEPTIN2, SEPTIN9, SERP1, SERPINB2, SERPINB6, SERPINE1, SERPINH1, SERTAD2, SERTAD4, SGK1, SGMS1, SGPL1, SGSM3, SH2B3, SH2D1B, SH2D3A, SH3PXD2A, SHC1, SHC3, SHE, SHLD2,
SHLD2P1, SHMT2, SHPK, SIRT1, SIX4, SKIL, SLC13A2, SLC15A4, SLC16A1, SLC16A6, SLC17A5, SLC1A3, SLC1A4, SLC22A3, SLC22A5, SLC25A16, SLC25A30, SLC25A36, SLC25A39, SLC26A2, SLC26A4, SLC29A1, SLC2A4RG, SLC30A7, SLC31A2,
SLC35A2, SLC35F3, SLC35G1, SLC38A12, SLC38A2, SLC38A5, SLC39A11, SLC39A3, SLC43A3, SLC44A1, SLC44A2, SLC46A3, SLC50A1, SLC66A3, SLC75A1, SLC7A1, SLC9A9, SLIRP-OT1, SLITRK4, SLU7, SMAD5, SMARCA2, SMCO4, SMIM12, SMPD4,
SMPDL3A, SMYD3, SNAI1, SNAI2, SNAP23, SNRPB, SNRPD3, SNRPF, SNTA1, SNX12, SNX16, SNX17, SNX18, SNX7, SNX9, SOS2, SP1, SP3, SPATA9, SPDL1, SPHK1, SPIN1, SPIN3, SPOCD1, SPRY2,
SPTA1, SPTY2D1, SQOR, SRBD1, SRSF3, SRSF5, SS18L2, SSNA1, STAT5A, STC2, STK26, STK36, STK38, STK38L, STOM, STT3A, STX10, STX18, STX2, SUCLG2, SULF1, SULT1B1, SULT1E1, SURF4, SWAP70,
SYNC, SYNE1, SYNGR2, SYNJ2BP, SYPL1, TAF1A, TAFA2, TARBP1, TAX1BP3, TBX2, TBX22, TBXA2R, TCF3, TCOF1, TCTA, TEAD1, TERF2, TFAP4, TFB2M, TFEB, TGDS, TGFB1I1, TGM1, TGOLN2, THAP2,
THEM6, THOC6, THPO, TIMM13, TIMM8B, TIMP3, TJP2, TLCD3A, TLN1, TLR3, TM9SF3, TMBIM1, TMED1, TMED10, TMED9, TMEFF2, TMEM102, TMEM109, TMEM121, TMEM128, TMEM156, TMEM161A, TMEM179B, TMEM184B, TMEM248,
TMEM263, TMEM41A, TMEM43, TMEM44, TMEM45A, TMEM54, TMEM79, TMT1A, TMTC2, TNFRSF11B, TNFRSF12A, TNFRSF21, TNFRSF25, TNPO1, TNS4, TOM1L1, TOMM34, TOPBP1, TOR3A, TP53INP1, TP63, TPCN2, TPD52L2, TPM1, TPP1,
TPRA1, TPST1, TPST2, TRAIP, TREX2, TRIB3, TRIM25, TRIM29, TRIM37, TRIM38, TRIM4, TRIM65, TRIM7, TRIP11, TRIP12, TRPC1, TRPC6, TRPS1, TRPV3, TSC22D3, TSC22D4, TSEN54, TSKU, TSN, TSPAN6,
TSR2, TTC7A, TTC8, TTLL3, TUB, TUBA1A, TUBA3D, TUBB2B, TUBB4A, TUBB6, TUBE1, TWIST2, TWSG1, TXLNA, TYK2, UBE2R2, UGT1A10, UHMK1, UHRF1, UMPS, UNC5B, UNC5D, UNC79, USH2A, USP10,
USP38, USP47, USP48, USP5, UTP25, VAMP3, VAMP8, VANGL1, VASN, VIM, VIT, VKORC1, VNN2, VPS37C, VPS4B, WASF2, WASF4P, WIPF1, WNT5B, WRAP53, WTAP, XBP1, XKRX, XRCC2, YBX1,
YBX3, YKT6, ZBED3, ZBTB2, ZBTB6, ZCCHC24, ZDHHC14, ZFP36L2, ZFYVE26, ZHX3, ZMPSTE24, ZNF395, ZNF410, ZNF420, ZNF440, ZNF451, ZNF483, ZNF548, ZNF549, ZNF655, ZNF740, ZNHIT6, ZWINT
